Curated Gene Ontology annotations of one organism
Evidence codes: EXP inferred from experiment; IPI physical interaction; ISS sequence or structural similarity

dTDP-4-dehydrorhamnose reductase activity (molecular function, GO:0008831)
- rmlD (dTDP-4-dehydrorhamnose reductase): enables, EXP PMID:10702238

identical protein binding (molecular function, GO:0042802)
- macA (Putative MacA): enables, IPI with UniProtKB:Q2EHL9 PMID:19254725

phosphogluconate dehydrogenase (decarboxylating) activity (molecular function, GO:0004616)
- gnd (6-phosphogluconate dehydrogenase, decarboxylating): enables, EXP PMID:9020051

cell outer membrane (cellular component, GO:0009279)
- ltxA (Leukotoxin): located in, EXP PMID:1937819
- tdeA (Toxin and drug export protein A): located in, ISS

extracellular region (cellular component, GO:0005576)
- ltxA: located in, EXP PMID:11035711

plasma membrane (cellular component, GO:0005886)
- 1057 (Ancillary SecYEG translocon subunit): located in, ISS

Organism: Aggregatibacter actinomycetemcomitans
